Set: actin filament polymerization
Species: Danio rerio
Database: FishEnrichr library Phenotype GeneRIF Predicted zscore
Set type: genes predicted for the term from their co-expression with genes already linked to it

Genes (88):
ctnna1, tie1, racgap1, jmjd6, ncaph, hcfc1a, top2a, lnx2b, bmb, net1, amotl2a, tbp, cnp, ctnnb2, myh9a, cdt1, prdm5, plk1, cdh1, kdr, arf1, pak4, nus1, irag2, sulf1,
klf6a, rrm2, itpr3, brca2, gspt1l, pwp2h, esco2, caprin2, epb41l5, nanog, dtl, st14a, kif11, cemip2, mylipa, smad5, dnmt1, cyp11a1.1, cdc6, ca15b, cnot8, wls, ahctf1, sass6, tnpo2a,
rarab, itga5, vangl2, ncapd2, prmt6, aurka, trpv4, ajuba, tmprss4a, aspm, nucleolin, hmmr, frem1b, flii, epcam, flt1, rock2a, sox19b, fgfr1a, ror2, pard6gb, uhrf1, plxnb2a.1, buc, mtrex,
notch1b, cdc25b, ehd1b, dock1, rbpja, akt2, slc25a25a, ephb4b, heg1, sele, tjp3, mmp11b, kdrl
